# Positive carpal Tinel sign

Organism: Homo sapiens
Source: Human Phenotype Ontology gene annotations

The Tinel test is performed by lightly tapping (percussing) over the median nerve. It is positive (abnormal) if the patient experiences pain and paresthesias (tingling, numbness) along the distribution of the median nerve.

Genes with this phenotype in their diseases (1):
- COMP (cartilage oligomeric matrix protein): carpal tunnel syndrome 2 (OMIM:619161, 13/14)

Identifier: HP:0033672
Synonyms: Positive carpal Hoffmann Tinel sign
Parent terms: is a Abnormal peripheral nervous system physiology
